Organism: Xenopus laevis
Source: Xenbase phenotype annotations

Genes whose perturbation gives this phenotype (2):
- six1.S (SIX homeobox 1 S homeolog): mRNA injection PMID:31980437
- six1.L (SIX homeobox 1 L homeolog): mRNA injection PMID:31980437

Phenotype: increased size of the posterior semicircular canal
An increase in the size of the posterior semicircular canal.
Identifier: XPO:0130017
Synonyms: enlarged posterior semicircular canal
